Phenotype: resistance to chemicals: decreased (diltiazem)
Species: Saccharomyces cerevisiae S288C
Database: Saccharomyces Genome Database phenotype annotations
Parent terms: is a resistance to chemicals: decreased

Genes whose perturbation gives this phenotype (4):
- ERT1 (Ert1p): null, heterozygous diploid, systematic mutation set PMID:14718172
- YMR187C (uncharacterized protein): null, heterozygous diploid, systematic mutation set PMID:14718172
- PMT3 (dolichyl-phosphate-mannose-protein mannosyltransferase PMT3): null, heterozygous diploid, systematic mutation set PMID:14718172
- PML1 (Pml1p): null, heterozygous diploid, systematic mutation set PMID:14718172
